GO term: phosphotransferase activity, nitrogenous group as acceptor
Species: Homo sapiens
Database: Gene Ontology annotations
Description: Catalysis of the transfer of a phosphorus-containing group from one compound (donor) to a nitrogenous group (acceptor).
Identifier: GO:0016775
Parent terms: is a transferase activity, transferring phosphorus-containing groups
Child terms with annotated genes: creatine kinase activity (5); protein histidine kinase activity (2)
Aspect: molecular function
Evidence codes: IEA electronic annotation

Genes annotated directly: enables, IEA (4):
CKB CKM CKMT1A CKMT2

Further genes annotated to more specific terms (3):
- NME1 (NME/NM23 nucleoside diphosphate kinase 1)
- MAP4K4 (mitogen-activated protein kinase kinase kinase kinase 4)
- NME2 (NME/NM23 nucleoside diphosphate kinase 2)
